# ilkap

Organism: Homo sapiens
Source: Harmonizome dataset GeneRIF Biological Term Annotations
Set type: biological term
Association: gene-biological term associations from literature-supported statements describing functions of genes
Measurement: association by literature curation

integrin-linked kinase-associated serine/threonine phosphatase. The protein encoded by this gene is a protein serine/threonine phosphatase of the PP2C family. This protein can interact with integrin-linked kinase (ILK/ILK1), a regulator of integrin mediated signaling, and regulate the kinase activity of ILK. Through the interaction with ILK, this protein may selectively affect the signaling process of ILK-mediated glycogen synthase kinase 3 beta (GSK3beta), and thus participate in Wnt signaling pathway. [provided by RefSeq, Jul 2008] (NCBI Entrez Gene Database, 80895)

Genes (4):
- ILK (integrin linked kinase)
- ILKAP (ILK associated serine/threonine phosphatase)
- PALLD (palladin, cytoskeletal associated protein)
- RPS6KA3 (ribosomal protein S6 kinase A3)
